GO term: negative regulation of TOR signaling
Species: Schizosaccharomyces pombe
Database: Gene Ontology annotations
Description: Any process that stops, prevents, or reduces the frequency, rate or extent of TOR signaling.
Identifier: GO:0032007
Synonyms: down regulation of TOR signaling pathway; down-regulation of TOR signaling pathway; downregulation of TOR signaling pathway; negative regulation of target of rapamycin signaling pathway; negative regulation of target of rapamycin signalling pathway; negative regulation of TOR signaling pathway
Parent terms: is a regulation of TOR signaling; is a negative regulation of intracellular signal transduction
Regulates: negatively regulates TOR signaling
Child terms with annotated genes: negative regulation of TORC2 signaling (1); negative regulation of TORC1 signaling (31)
Aspect: biological process
Evidence codes: IBA biological aspect of ancestor; IEA electronic annotation; NAS non-traceable author statement

Genes annotated directly (3):
- npr3 (Npr2/3 complex subunit Npr3): involved in, IEA
- tsc1 (Rheb GAP, hamartin Tsc1): involved in, NAS PMID:33534698; IBA
- tsc2 (Rheb GAP, tuberin Tsc2): involved in, NAS PMID:33534698

Complexes and other annotated entities (1):
- TSC1-TSC2 complex: involved in, NAS PMID:33534698

Further genes annotated to more specific terms (29):
ecl1, sea4, sea2, bhd1, sea3, gcn2, ssp1, ypt71, fnp1, sec13, ecl3, ade3, tip41, lam2, ssp2, ppk32, ecl2, psr1, ptr2, seh1, npr2, ckk2, gad8, gtr1, gcn3,
iml1, fil1, SPOM_SPAC18B11.11, gtr2
